Gene list: neovascularization
Species: Homo sapiens
Database: Harmonizome dataset GeneRIF Biological Term Annotations
Set type: biological term
Association: gene-biological term associations from literature-supported statements describing functions of genes
Measurement: association by literature curation

Genes (158):
EFNA1, APLN, CCDC88A, HOXA9, ADAM12, SERPINF1, STAT3, CNR2, ADM, S100A9, TNFRSF12A, TMSB4X, SLIT2, GH1, CX3CL1, IGHE, ITGB8, FGF2, EPHB4, COL18A1, PTEN, EPHA2, ENG, ROCK2, ANGPT1,
CAPN5, HSPA5, CRHR2, VEGFA, MMP14, ICAM1, BDNF, TNFSF13, KDR, C3, EFEMP1, KITLG, IL6, ANG, F2, MYC, CALD1, PDGFA, PRPH2, CRYAA, VCAM1, TEK, MIR126, CSF1, CDH1,
SPP1, HIF1A, IL3RA, PPARG, NTRK2, CAT, EFNB2, IFNG, ACKR1, ILK, DLL4, PAEP, TPSAB1, MIF, ARMS2, ADAM15, EPO, ADAM10, CX3CR1, CD40, MIR132, TGFB1, TNFSF12, EGF, TXNIP,
TNF, ITGA1, TLR3, HGF, GLO1, CRP, FOXP1, PTGS2, KIT, S1PR2, PTN, SNAI1, CFH, NGFR, CFI, HTRA1, CXCL14, CTSL, CD34, CNR1, MT-ND2, PROK1, ROBO4, APLNR, CYP2C8,
MLXIPL, CTNNB1, ACE, SHH, CYP4V2, CXCL6, IRS1, TCF7L2, PDGFB, IL17F, EFNB1, RUNX2, CLIP1, IGF1, SIRT1, H2AX, B2M, PROM1, BDKRB2, CXCL8, TWIST1, SELE, EPAS1, CYBB, KLF2,
F2R, THBS1, CXCL12, MMP12, VASH1, FOXO4, IL17A, S100A8, FGF18, PIM3, ACE2, KLF5, TXN, CCR3, TGFBR1, GUCY1A1, ABCA4, GHR, MATN1, ROCK1, BEST1, AKR1B1, ANGPT2, HMGB1, F3,
NANOG, IGF2R, CCL23, EGR1, CTSB, FGD5, ITGB1, CXCL5
